regulation of interleukin-17 production
Homo sapiens, Harmonizome dataset GO Biological Process Annotations 2015

Any process that modulates the frequency, rate, or extent of production of any member of the interleukin-17 family of cytokines. (Gene Ontology, GO_0032660)

Link: http://amigo.geneontology.org/amigo/term/GO:0032660
Set type: biological process

Genes (21):
TNFSF4 NOD2 TLR4 TGFB1 IL23R IL12B IL36RN TUSC2 PRNP IL18 TLR2 NCKAP1L IL12A IL15 IL23A FOXP3 MYD88 IFNG IL21 PRKCQ IL2
